Cell type: Neural cells, Interneurons
Species: Homo sapiens
Database: singleCellBase
Subtypes: Interneurons
Papers: Innovations present in the primate interneuron repertoire
Tissue: Interneurons

Markers, PMID 32999462 (2):
- GAD1 (glutamate decarboxylase 1)
- GAD2 (glutamate decarboxylase 2)
